Organism: Homo sapiens
Source: TFLink, small- and large-scale evidence (part 1 of 5)

Targets (14791):
UBE2G1, IFI6, VAV2, ADA2, METAP2, POLR1G, THEM6, NEK11, SEL1L, STXBP5, ACBD7, GMPR2, SHPRH, PEMT, ABCF1, NSUN6, DSTN, GRB7, ROR2, PLA2G15, CDC42BPG, ACTR3B, HNMT, CISD3, UTRN,
LANCL2, ASAP1, ZNF841, EIF5, STX7, RAB4B, NRBP2, LATS2, GUCA2B, NSUN2, SPRED1, OTX2, PRELID3A, RNF19B, PSMA1, PSMC4, ASB9, TESC, AFP, ZNF566, ANKHD1-EIF4EBP3, PBXIP1, DDR2, SPMIP8, TMEM128,
TRAPPC6A, RNMT, DRC9, ALPL, RAB11FIP1, MS4A10, SRRM2, ATRN, CFAP100, SLC25A39, KLF9, PTPRN, SPACA9, RASGEF1B, RAET1L, IMPDH1, ZNHIT6, STEEP1, ALYREF, RPA3, MOB3B, TRPC5, KIF2B, CYB561D2, DUSP23,
CAMSAP2, IL1RAP, CREG2, SMPD3, ARHGAP39, L1CAM, PPIB, AUP1, RRAS2, MFAP1, DRC12, HCFC2, UPK3B, CIAO3, IFITM1, AKAP1, CAMKK1, RECK, ACSL1, TUBA4A, CYP11A1, ERLEC1, COG1, HMGB1, SNX8,
CLCF1, DMXL2, WDR45, ZYG11B, ECI2, TUBB2A, PRR27, SAT1, CSGALNACT2, SCYL3, TSSC4, RPL21, SNRPE, THOC1, GEM, TOP3A, CCDC25, LRRC28, MGAT4A, PSMC3IP, CHGB, DYNLRB2, MOBP, RILPL1, NRL,
LOXL4, STX16, SLC30A10, CR1, SPESP1, BRD2, C8orf76, REEP2, IL13RA1, IFI30, SASS6, RBM15, NFIL3, VTA1, LCN2, HEBP2, PGRMC2, STX16-NPEPL1, NTN3, DCLK3, IGFBP6, CDC26, ROBO3, TMIGD1, DTYMK,
GPC3, SLC24A1, PPP6C, SDR39U1, ISG15, MRPL49, PCDHGC3, GLOD5, TMEM127, FGFR1OP2, PDK3, LRP5, ZNF649, CCDC191, CASKIN1, PLEKHH1, SMARCAD1, ADRA1A, NEURL1B, PHYHIPL, ITGB2, HNRNPC, ME3, PTPRT, TXN,
ZNHIT1, DDX60L, CIART, ITIH1, OOSP2, RCAN3, CCDC127, TOP1MT, DIO2, AASDH, PMFBP1, MAP1LC3B, CZIB, TXNDC9, GTF2H1, SERTAD2, C18orf54, DCAF16, TRABD, SEMA3B, SYNPO, ZNF185, KCNH3, SRRM5, SPTSSA,
EIF3L, PGF, MAPT, BCR, ASB2, USPL1, ANKRD65, TXNDC17, RTL9, C19orf47, SEC11A, ADH1B, SLC37A1, CSNK1G3, EHBP1, ZNF385A, MRPL51, MBTPS2, NUDC, PON2, SRA1, TEPSIN, TXNRD3, CAP2, PNKD,
TYK2, PML, PPM1D, AFMID, PDCD5, TMEM138, DLAT, CLSPN, SLC1A7, TRAPPC4, SLC38A2, RMND5A, PSKH1, ATAD1, CCDC195, PAX7, ELK4, SPNS3, TF, TFEB, TSLIG3C, BPIFA2, RGS2, SYP, PLGLB1,
C21orf91, CD36, NYAP1, SNRPB2, TFAP2A, SRCIN1, ZC3H7A, PPP2R5C, KDM7A, CD4, FHIT, NUDT4B, ACSS3, CRLF1, ERBB2, MPHOSPH8, SUPT3H, OPRD1, CPN2, ENTPD7, NES, POMGNT1, MELTF, MYLK4, C6orf120,
GTF3A, MTFP1, CELF6, ANK1, NLRP1, DOP1A, STMND1, KCNAB3, ATG7, ZRSR2, CMTR1, BCL7A, AAMP, PCMTD2, RNF152, JAKMIP3, KDM3A, INIP, EIF3F, TGFB1I1, NRDE2, DRAXIN, NOP9, ANKRD44, SLC12A5,
PLEKHG7, PAX8, NOTCH2, FRMD4B, CTIF, PXMP4, PIP5KL1, PPP1R14B, NOD1, NFKB1, IHH, GAL3ST3, PTPN5, NUDT13, CALM2, PIGY, COG4, NAA16, AKAP9, MICU1, COX19, VPS35L, FRMD6, CDH16, RRP1,
MSMO1, INPP5A, ABCA1, CUEDC1, CTDSP1, S100A12, PARK7, PSMD6, MCRS1, MRPL33, GNPDA1, GNG7, TECTB, PACC1, ANKRD40CL, GADD45A, SLC2A10, PPM1J, SLC8B1, STARD13, RAB11FIP5, SPCS3, RPL7, CRPPA, NBR1,
SAP30L, FAM135A, EGR3, POLR3G, WIPF3, SULT1A2, IARS2, GBA2, SNX22, LRRC4B, LBR, RTKN, WDR35, FBXO21, ACOT9, BNIP3, CCZ1, SNX14, RPP30, SPATA24, DNAJC17, TMEM114, TSGA10IP, SLC17A7, TEAD4,
CYP3A7, H2AC12, MTERF4, OPN5, NUPR1, CDH23, TMEM170B, SLC22A6, FAXDC2, CCZ1B, ATP1A1, ELAVL2, MTA2, DENND2C, BNIP3L, MIF, ASIC4, RABGAP1, YWHAQ, PHF5A, FAM221B, FKSG63, HAUS7, SLC16A6, USP4,
EPHX1, FBXO16, GFPT2, THRAP3, GNB1L, WDR26, MED15, NEIL2, LACTBL1, DDX56, RBM20, ADCY10, SPRY2, ST7, ECE2, PIEZO1, AR, PLIN3, DNAH7, EAF1, AKAP6, WDR38, SETDB1, HSD3B1, CAMK2D,
VEPH1, NMRAL1, TNPO2, GPR155, YIF1B, SLC71A1, ENO4, PDCD6IP, COL18A1, NRIP1, SIK2, ZNF182, SCARB2, IL10RA, ABHD16B, NSD2, TNFRSF17, CDK12, ZBTB9, PLSCR4, FBXO48, BCL2L12, ISYNA1, VAMP1, SOX7,
LOXL2, FBXL4, GTPBP4, CBFB, PDRG1, TES, PGK1, KIAA0586, CXCL17, TMEM14B, TRAF2, DENND4C, TARS2, PRR13, TTK, FKBP11, GGA1, BAD, PDE9A, RIOX2, SMIM31, SQOR, SRF, HHIPL1, KIF3B,
PHYH, TRMT44, PCDHB13, TKFC, RPS15A, C22orf46P, YPEL5, PNPLA6, TMEM109, PPIL4, DCLK1, AP1S1, EEF1A2, STRN4, HMGN3, RSPH14, TDRD7, CROT, REEP3, PAK4, GBGT1, FCMR, ZNF594, ELMOD2, KRT19,
IL17RE, GALNT18, PRDM15, PAXIP1, ZFP69, SVBP, RPAP3, MMACHC, ALDH7A1, CCDC69, P4HTM, N4BP2L2, UAP1, IAPP, CNDP1, ETV6, CBR4, TSPO2, AIPL1, ST18, TSLIG1, MAP2K2, DOLPP1, SCAMP5, VPS16,
TARBP2, SCYGR3, LPAR6, MAPRE3, TMEM198, PEX11B, RNF185, C17orf75, NRSN1, DIP2B, TYMS, MOB4, TELO2, RERE, DNASE1L3, SLC35A1, SLC9A5, TAP2, UBE3B, TEDC2, FERMT2, CEP95, OSBP, UNC13B, MMAB,
SOX8, EDN3, ITGB1, FAR1, ZNF10, BTBD18, SON, MATCAP2, ASS1, ITGA2, LRRTM3, HSPA2, USP34, TMEM117, P2RX4, SDC3, SI, GPR180, RPL32, PTRHD1, CENPU, SMTN, VWA3B, TATDN3, SLC33A1,
BSCL2, PTPN12, RNF38, CARMIL1, WDR62, TRAPPC6B, FAM111B, FLYWCH1, CRB3, TASOR2, CREBBP, LEKR1, HSPG2, TRAJ22, AP2A1, ZMYM5, ZNF408, MRPL39, ANKRD11, RTN3, KIAA1217, ELOVL7, PLCB3, GDPD3, SLC46A3,
NOTO, NLRP14, TBC1D9B, RNASE1, TACR1, NDUFS1, MAP3K12, SPDL1, MAP3K6, MAD2L1BP, IRF3, AGRP, SLC22A1, WWOX, BABAM2, BICC1, GSS, CHEK2, SRRT, TLCD2, CCDC9B, KCTD6, MACO1, TROAP, PCSK1,
TMEM54, GPR137, CLIP1, LTB4R, ARPC4-TTLL3, CAMSAP3, KIF22, KDM5D, BTBD9, TBL1XR1, ZFR2, UGT2B15, ASPA, RGS5, SDHD, EDAR, CDK17, GDF7, IVL, SBDS, H3-5, R3HDM1, LCMT1, BTBD1, JPT1,
GLB1L3, COA7, TMED1, COQ7, HOXA9, SLC26A8, MAD2L1, SENP8, POMT2, FOXP1, TMOD4, EMC2, LOC102724652, BCDIN3D, SPACA5, APMAP, ICA1, BTN3A1, CLDND2, PGM5, CNIH3, MRPS14, FAF1, BRPF1, EP400,
IFIH1, AMN1, SPAG1, AGRN, B4GALNT2, DNAAF5, ADORA1, RPL36, MORN2, MIS12, GLB1L2, RBP3, VPS37A, XDH, TSNAXIP1, SPIN3, CYLD, SEC63, OLR1, C20orf141, SGO2, PBRM1, CORO2A, SEMA3D, ADAMTS18,
METTL3, STC2, VMP1, PAX5, KCTD14, RHBDF2, EEIG2, MSL1, SGTB, TMIGD3, NOXO1, CDK5R2, AP5B1, XRCC2, INHA, FBXO45, PPFIBP2, SNAP25, CMTM3, ERCC8, CORIN, ART4, RNF34, GINS3, ZNF317,
OLFML3, ZNF302, SCARA3, CST9, CACFD1, ENG, MYO5C, MYZAP, PPP1R13B, ABRAXAS1, NUFIP2, FGR, CCDC124, FAM13C, KIAA0825, WDSUB1, TFDP1, N4BP2, NKTR, C10orf55, ARHGAP44, ZNF547, NR1I3, SLC9A1, KRTDAP,
SIGIRR, CEP57L1, RAB33B, GARIN1B, ARHGEF19, TFF1, CELF2, RHNO1, NXT2, WDR13, TRBV14, NEURL2, ACE2, WNT11, SHF, ATP5MF, NHSL1, NSMF, ETNK1, ADD1, SYTL2, KPNA3, HGD, LRRC69, TSNAX-DISC1,
ADGRF1, DIP2C-AS1, SLC16A9, SNRPD2, OPRK1, TFAP2C, POLL, MUL1, BMPER, MAVS, PHF6, BRICD5, MAN1C1, TEX56P, ARFGAP2, PDYN, CLDN16, LSG1, MIA, YDJC, PAK1, NRP2, HYLS1, UNC13C, TMPPE,
BMP2K, DDX47, CRBN, PPME1, DUSP21, CITED4, GAS1, C5orf24, SLC26A5, CCDC87, PFKP, MGAT5B, ARID5B, IKBKE, OR2L5, DCAKD, UCP3, MIA3, SLU7, WASF3, SERINC1, CLCC1, CYP1A2, NARS1, GTF3C6,
CCDC167, RSL1D1, TMEM60, SLC25A20, METTL25B, ZHX2, GZMB, CTNND1, MIMS1, WBP2NL, RPS27A, MEI1, TMEM231, SF3B3, PCDHGA10, STRADB, TGDS, PDZD8, TMEM168, PHC3, DEK, GOT2, OR10H5, GSTA1, LYSMD3,
SSH1, RUMY1, ZNF335, C11orf86, PRMT6, ZNF599, PPP2CA, FAM240A, FBXL19, NACC1, TMA16, NDUFAF4, CHTOP, RNPEPL1, KMT2A, SBK1, TMEM79, SMYD4, RPS3, METTL16, ATP5IF1, ZFHX2, GCFC2, RPS12, TRABD2A,
ONECUT1, RPL35, RPL7A, RAD1, ZNF578, IRX3, NUDT19, ACTR10, RPL30, DNMT3B, CCNJ, ODAD2, TTL, MGAT4C, CALML6, SDCCAG8, TTYH2, ZSCAN9, CCDC77, SPHK1, BEND3, CEP68, KRT82, DGCR6, SRARP,
SYT13, RANBP10, NOXA1, NSUN7, SNX30, POLE, ENTPD6, TECTA, TMEM26, SESN2, MOXD1, VMA22, FNDC4, SAMD12, PRKAA1, RAB3GAP2, CTNNA2, PPP1R3E, NR2C1, FEM1C, MIR1915HG, PEX3, ELP3, LIG3, ALG11,
IGSF1, SUSD6, PDGFB, MRPL13, KCNK10, GTF2IRD2B, HNRNPA3, SLC49A3, RARS2, GPX7, FHDC1, DNAJC3, KIFC2, DPP7, PINK1, NEGR1, SLC16A12, KCNN4, EPN1, C9orf43, ST6GALNAC2, KRT14, STAG2, CD19, ASH2L,
DNM3, ASNS, LEMD2, SRSF6, REPIN1, MRPL35, ASDURF, ARF6, KLHL5, AP2M1, CIRSR, SUPT20H, COX6A1, TNFRSF1B, ATP5ME, XRRA1, GBP3, ARHGAP18, KIF12, AGPS, RNF170, CMTM8, COA3, NAT9, BTBD19,
TMEM67, IST1, TOLLIP, ZNRF2, PCSK7, HPF1, C1GALT1C1L, ACBD6, TEX55, RIPK2, TAF1B, ALOX5, C20orf204, NUP155, SLC12A7, COPS7B, LCLAT1, NADK2, CUL9, TPH1, CNTLN, EIF3B, ADO, CCDC178, VWA7,
ZBED8, PPAT, SCOC, APOL2, MEMO1, PPARGC1A, CDK1, HSPB2-C11orf52, DKKL1, EIF1AY, ZNFX1, RABL2B, TSSK3, EBI3, PTGR2, BPNT2, CCNB1IP1, AMPD2, PSMG4, CLDN14, ALK, CCDC13, LIMS2, NTPCR, GLDC,
TDRKH, NPAS3, PLCH2, INTS4, MADD, SPART, TCEAL4, MRPL34, PRM3, NDUFS4, BCAP29, SEMA6C, NCBP2L, CPB2, RPS6KA4, SYF2, DYNLRB1, S100A2, CAMKK2, RAF1, MT-CO3, ATP13A5, UBL5, ZNF554, ARHGEF7,
DENR, CWF19L1, UTS2B, SCLY, DYNC2I2, SIGMAR1, TDG, EXOC3L4, BMPR1A, ZNF224, IRF6, FBXO4, HDDC2, CAT, SAA2-SAA4, ADRA1D, TSPAN12, MRPL43, GOLPH3L, HCN1, MIIP, FAM86B1, CHURC1, RDH11, FSD1,
PIN1, SEMA3G, KIF19, PIAS1, ITGB5, FLNB, SORL1, SMIM23, SLC36A3, RPL22L1, FZR1, LRRC75A, RAB40B, PRP4K, ADCY6, XXYLT1, C19orf25, SPAST, LENEP, THBS1, TPD52L2, CDX1, FOXQ1, CWC22, ERI3,
PAK1IP1, PIGZ, SEZ6L2, FMO3, ZNF175, AGGF1, PPA2, CYP2A7, DESI2, ZNF34, PUDP, CNTN5, GYS2, IGHG2, KPNA6, RTN1, PLPP7, SYN3, PGBD1, IGF1, VPS25, CLRN1, COCH, FRS3, ADCK1,
BMPR2, ING4, CFAP44, ZFAND6, CYP3A5, SCAMP2, DSP, MON2, GOLT1A, FBXL3, DNAAF9, CERT1, EZR, LYPLA2, KCTD19, NSMCE2, SYNJ1, MASP1, ZNF644, FBXO38, CADM2, FITM2, MMP2, YIPF3, HSD3B7,
SMIM33, SERHL2, NRBP1, TANGO2, NPTN, STX6, MPP4, ARL1, MZT2B, RMND1, COX8A, IFRD2, KCNA6, BASP1, COX16, TDO2, ENTREP3, VPS29, PI4KB, SHLD1, LANCL1, MC2R, CLPS, ADAM22, GAMT,
SNORC, F10, GPR107, PPP2R2D, C2orf92, ZNF404, NCOR1, B3GALT1, FRK, TMEM218, PTPN4, BORCS5, KCNH4, CEP128, SLC17A9, LAS1L, CDIP1, B4GAT1, VMA21, WWTR1, IL16, PLS1, CPSF3, TAS2R1, SH3GL1,
PEF1, UBXN2A, MRPL17, CKAP4, OR2I1, CHST9, MIDEAS, ERMN, NINL, VMAC, JMJD7, ENC1, SNX3, TBC1D16, PPP1CB, TRMT1, NUDT14, TMEM232, LRRC10B, BBS9, RANBP17, BHLHE41, DPPA4, BACH2, PHRF1,
MORF4L1, LPCAT1, COL4A6, MCHR2, ANAPC7, MPPE1, RPTOR, ACAD11, RNF43, EFNA1, SASH1, RUSC2, GNMT, PDCL, DR1, KCNMB3, ING5, MFSD2B, PITX1, CYP2C9, IER5L, GNPTG, RPS23, CNPY1, TUBG1,
EFHD2, SH3TC2, IDS, TOM1, ACSBG1, OSCAR, SOX17, MZF1, TSPAN31, RGMA, CLDN24, PI4KA, UGT8, UPK3A, SLFN12, SPSB1, RNF182, DDX25, TMEM89, PFDN2, SMAD9, STXBP1, STK3, RBPMS, FLVCR2,
SHH, HSP90B1, NCAPG, ADAM15, ATP5PB, METTL23, MBP, BBS5, PPP1R12C, SMIM30, KCND3, GPCPD1, SSRP1, ARHGEF39, TRNAU1AP, RNF166, CHEK1, GPNMB, S100A11, STXBP3, ANKRD28, ZMIZ2, ADAM17, SNX1, INSL6,
MAP1LC3B2, CFAP52, IL34, B3GNT2, PPP4R4, RAD51D, ANGPTL2, ZBED8L, HAND2, ARL14EP, CACUL1, ZNF160, TRPM8, LIMD1, COIL, SLC27A5, FAM76B, PRKG2, CD300A, MAPKAPK3, INF2, SPATA2, FERMT3, ACO1, C11orf97,
GPC6, HIGD1A, PDS5B, DGKQ, PLEKHJ1, CENPT, TSPYL1, GLIPR1L1, PTCD1, SLC30A9, ZNF568, CAMTA2, C9orf40, CDK9, SP110, IRAK1, HIF1A, PNMT, GLYATL3, SYNRG, IL18R1, HECTD2, NME7, PLCL1, ZNF726,
POU6F2, IL22RA2, OR1F1, MBD3, UBAP2, PYCARD, CYP4B1, PRRC2B, ARHGEF3, EIF1B, RNF212B, DDX17, APIP, RFC4, INTS12, CYREN, CX3CL1, RASSF10, ZNF746, DCTN6, GDPD4, ADCY2, GFM1, ARMCX6, MAP3K19,
B4GALT4, NOP16, FMN1, TLK1, TLE3, GLB1L, CFAP77, PTAFR, EPRS1, VMO1, AFAP1, NECTIN2, TRAK2, ETNK2, EPHA1, CPVL, CHST5, EIF2B1, TNS4, NSL1, RBM14, TFF3, NOL10, SLC9D1, LPIN1,
PTPN2, RPP38, PEAK1, NAB2, HLA-C, CNPY3, CHD3, GLRX3, SMIM11, RAMP1, HSD17B3, ATG4D, LIN9, HMGXB4, MAMLD1, PALM3, MSH3, OSMR, PCDH10, FAT4, FYB2, COP1, CREM, FASTKD5, AQP11,
CD109, STAR, FAM241B, MSANTD1, UBTF, LTK, PLPPR1, ZNF324B, ANAPC10, PERCC1, NOX1, KIF9, OR6S1, CPSF4L, AQP8, PTPN3, SPTAN1, RPS26, MARK2, OCC1, TIPIN, GRK6, GYG2, ROMO1, GABBR1,
IGLV9-49, ADAMTS14, DENND10, ZNF543, IGF2BP1, ZNF689, PXDN, RRP12, RBP5, GINS1, ZNF273, TIGD1, ZNF572, SRRM3, KCNK5, TRIM45, ZNF669, CDKN3, DLX4, NAT2, ASF1B, TMEM98, GPR156, HMGB3, SEC61G,
SMURF1, RARB, POLDIP2, HBS1L, NUFIP1, ID1, MAP4K5, RND2, PSMB6, KLHL7, INTU, YPEL3, C19orf81, NSUN5, SLC25A53, PDSS1, PRPF40B, HELT, APP, MTERF3, MPZL2, PRICKLE2, ZNF891, IL24, NIT2,
UFSP1, PCSK4, PLXNA4, EPM2A, NPW, RASL12, SLC25A23, CD274, CDCA8, RBBP4, POLG2, MAN2A1, PDE8A, SERGEF, SNRNP25, HDGFL3, GRIK1, GATA4, ATP10D, BRK1, POLR3F, CHCHD3, HS3ST1, DAP3, ZNF684,
DUSP18, AOC1, TMOD1, SLC18B1, ZNF567, NR2C2, DYNC1I1, KDM4B, ADM, MCCC1, RIT1, WDFY3, SP2, ACADVL, ICAM1, ERICH1, TRIM64C, CNOT12, PM20D2, MEP1A, GSTO1, TRAJ21, ATP5F1D, SDHC, MROH1,
RBM18, LACTB2, NOP10, METAP1, TMEM212, SHLD3, TUT4, FBXL13, PPP6R3, S100A9, OPN4, TUBE1, CXCL5, DZANK1, RELCH, ZNRF4, VAT1, KIAA0232, ZNF514, ZNF83, TYRO3, CSPP1, AP1AR, PAG1, AQP6,
DPF1, NCEH1, MGRN1, DGCR8, DIPK1C, PIKFYVE, CASP9, SF3B5, ZNRD2, PLA2G4D, TESK1, NXPH1, KDM5A, FRG2C, ASH1L, ZNF384, PWWP3B, CENPB, UBE2J1, ZNF500, NIF3L1, NEK3, CENPS, TSEN15, CHTF8,
EBF4, TMEM38A, FBXO6, PES1, HGSNAT, HEXIM2, ACER2, TNFRSF13C, CES4A, ANKS6, NAB1, CREB5, RPS27, TBPL1, SMNDC1, LIPA, UQCC2, VMA12, COPS3, EIF3E, PRM1, TNNC2, ATRX, ZNF878, PRRG1,
FSAF1, PSMD8, TGM2, PCDH15, TAF1A, TAFA3, PEX14, MAEA, CCP110, NODAL, JUND, PRICKLE1, MPI, CHRNB4, RAB39A, CPAP, RAB10, TPPP2, CERS2, KANK1, SACK1G, CYP26B1, FASTKD1, RB1, DSG3,
ZFP37, TMEM187, MTBP, LRRC8E, ABCD3, YJU2B, MAPK6, ZNF788P, ERMP1, NAXD, KATNB1, SH3GL3, SLC31A2, ADISSP, MTR, MEGF10, CCT5, ENOX2, ZNF197, PDAP1, TALDO1, PROCA1, RBM4, PFDN1, TEAD2,
CSRNP1, FIGNL2, FAM81B, GSTA3, C15orf62, CSTB, BICDL2, NDUFAF2, COL4A2, DPH3, CDH4, PNMA8B, SLC11A2, ADIPOR2, HDAC6, TMEM176A, ATP9B, ZNF569, AMMECR1, MRPL42, MEF2C, JADE2, MAP3K14, MIS18A, PRCD,
PRUNE2, TMSB10, TMEM268, MYNN, EFNA3, LRPAP1, ZFC3H1, ZNF586, TADA1, SLC38A8, KRTCAP2, ARRB1, DCP2, CPLX1, MED19, BAG4, EID2B, METTL21C, ZNF619, TAF1, MCM5, EOLA2, ANAPC15, HAVCR2, XAF1,
CCDC82, SH3BGR, SORCS1, ITIH3, RSAD1, RPS15, OIT3, PIAS4, IL17RB, SBF1, BLTP3B, URB1, USHBP1, SIPA1L2, TRIM67, TMEM200B, HOXB7, ENKUR, ZFP3, HECA, NCK2, PDE1A, SATB2, KCP, TET2,
ZDHHC9, GNAT2, SSR2, VXN, PPP1R16A, HCN3, ARG2, AGFG1, RPUSD4, NDUFAB1, RTN4RL1, ADCY1, POMP, KRTAP5-10, NAALAD2, RINT1, ABCB5, SSB, NCAPG2, KCNH6, HJURP, HELZ, GARIN3, ADGRF3, ACSF2,
MIS18BP1, POLD3, RHAG, OR6C68, INA, SIRPB1, ZKSCAN5, WDR83, GRAMD2A, KCTD9, TOMM7, MUTYH, HSDL1, ITGB8, GSTO2, ARAP2, USP12, ATP2B3, ACVR1C, NFYB, NGRN, ATP6V0E2, FBXO24, PTDSS1, PGCKA1,
APBB2, UNC93B1, HYAL4, SH3RF3, GRIN3B, DDX50, SLC4A4, ZNF749, PPP2R3C, ETS2, UNC5A, LYPD3, MINPP1, TCTN3, NR3C1, METTL2A, ABTB2, EXD2, TIGD6, ISCA2, PCSK1N, MAT2B, THBS2, UBXN11, YBX2,
EIF3K, LHX9, GADD45GIP1, RABIF, PSMD10, RBMS1, ZNF620, CCDC120, MRPS24, CATSPERQ, FANCA, FCGRT, ACTR6, ATAD2, NR1H2, GUCY1A1, HAPLN1, KRTAP5-11, ING3, HSPA8, AARSD1, TANGO6, WDR18, C4orf33, OSBPL8,
AMBN, ALLC, STRN, APCS, METTL4, CNOT6, APLP2, PIGB, SP1, PLOD3, OR2F1, HOXA5, WDR48, POC1A, IFFO2, CMBL, ABI2, KMT2E, HEG1, LGALS4, GPR143, TLCD3A, HYAL3, DHRS4L2, SKIL,
UBOX5, ZNF837, RPL5, CD9, SNX17, PHETA2, CES1, MINDY2, HSCB, FIGNL1, ZNF654, TNFRSF10D, ZBTB7A, PEX16, HMCN1, COX7C, XRN1, PFDN6, ANKS1B, SUOX, DNAJC8, EFCAB7, CDC42, CUTA, ZNF268,
PPP4R3B, PLCB1, TIRAP, MOB1A, RALGDS, SPINT1, GZF1, NMBR, RASL10B, MYL6, HSPA12A, WWC3, INO80B-WBP1, ZNF266, RAB3IP, SLC13A5, PCK2, NEURL4, MIEF2, PRORP, RNF183, CYB5B, RAB3IL1, ANKRD6, CCR3,
KIF4A, CDK2, ACADM, TSTD2, FMO2, CHMP5, PSMF1, SCAPER, KBTBD12, SLC35F2, CTSF, ATP6V0E1, NPHP1, PEG10, EBF2, NICN1, CST9L, MID1IP1, STX2, SLC5A1, TLL2, TNRC18, GPR65, G6PC2, LTBP2,
KAT5, SLC7A2, FKBP8, ZNF425, LRRC57, SCPEP1, SPAG6, FGFR3, BEAN1, LIAS, SMLR1, KBTBD6, ANXA2, UTP15, ALG1, PDP2, RABGAP1L, MINDY4, RPL23A, FOXA1, BMP1, APCDD1, RELA, FZD10, SPATA1,
SIGLECL1, SYBU, RAB26, IQGAP3, OSBPL6, ZNF14, DDX18, DRC7, GDPD2, GLA, ATIC, C5orf34, UNC45B, PPP5D1P, SIDT1, ARL2BP, MAGEF1, KYNU, SPOCK2, CYBRD1, ARL8B, ATP13A3, JUP, LEO1, MMEL1,
KIF27, TMPRSS11D, CACNA1I, SLC48A1, SMU1, ZNF525, FOXP3, SGPP1, H3-3A, TLN1, BOLA3, PTPRK, NASP, LYRM2, TRIM29, RPS6KC1, RAB25, RNH1, ANKS3, POLR2H, IFIT3, RPH3AL, KRT222, TPSG1, ZFHX4,
SOCS6, SLC12A9, ZRANB3, ATP8A1, SLC35B3, ZNF787, PIP5K1B, GNB1, USH1C, CHRNB3, RNASEH1, ARCN1, GRIFIN, GLRX2, SLC25A52, CYCS, RPS6KA1, DIRAS2, SKAP1, SERINC4, MOSPD3, TSC2, SLC2A9, RPL22, SLC6A1,
BRSK1, PDIA3, SLC5A3, SUMO3, AP3M1, NPTXR, NRARP, EDARADD, PHEX, TMED4, LRRC8A, APOC4, SYNJ2BP-COX16, CNFN, ELL, CYP2A6, FBXO42, PMEL, TMEM175, THAP2, B4GALT5, PNPLA3, SCN1B, IFT57, HMGB2,
CD40LG, IL4I1, L1TD1, ELP5, CALB2, BLM, PMAIP1, FRMD3, C3orf18, TOR3A, RHO, MYO7B, CPNE4, HPSE, XCL1, PON3, LRRC37B, CACNG3, ANKRD40, LRP2BP, UTP11, MVB12B, MAB21L4, PPRC1, NXT1,
KPNA2, GGCT, GEMIN6, NDRG3, SMAGP, ALDH8A1, NAT8, CTDNEP1, ZNF721, DCTN2, NHSL3, TULP4, HHEX, UNC119, MTCH1, TSPYL4, UFD1, RBM12, RTP5, ACKR5, MRFAP1L1, BICD1, WRN, UBE3D, GLIPR1,
XPO4, ACKR2, EDC4, EHBP1L1, SH3BGRL3, NRIP3, C19orf38, TLR2, PRMT8, AHCYL2, PEX26, S100A7, EXD3, SLBP, MED12L, MLEC, SH3PXD2B, LPGAT1, ZNF346, NIPAL2, ARHGAP31, SPTLC1, TRIM74, UNC13A, RADIL,
DGKE, CLP1, ATP6V1E2, TRAF6, USP6NL, ASB8, INHBE, TERB2, PLPP2, POLD2, KDM5B, MAGI1, METTL15, SHC3, NOLC1, TBXA2R, MYL12A, RPL31, MUC1, SULT1A1, BAZ1A, PLEKHB1, RAD9B, GREB1, PAXX,
CNST, MASTL, TFE3, TXNL4A, BCL6, CAVIN4, ITGA9, SLC38A3, CNPY4, STAT2, NAA20, ZMYND10, ZNF764, TMEM131L, ZNF41, CFAP36, DVL1, CES3, CAPZB, HLF, FSBP, SRD5A3, PLAGL2, ESCO2, PAK2,
RBM43, NPHP3, MS4A7, TANC1, TMEM237, SPOP, PPP1R14A, FLRT3, URGCP, CASP1, AXL, SERINC2, COL5A2, PCSK9, CYGB, MCAM, ATG16L1, INPP1, HPS3, DEPDC4, FUT5, PROSER1, UBE2J2, LARGE2, ZNG1A,
IPO7, ATG4C, SMAD4, C9orf72, FAM120A, ABCB11, ZSWIM5, SRP14, ESYT3, ZNF559, PKD1L1, SDK2, RSRC1, PWWP2B, FDFT1, PAQR9, SEZ6, CHST1, TLE2, MEGF11, ASCL5, SEPTIN2, YIF1A, CRNKL1, PRKCE,
RPS24, TTYH1, ZSWIM7, TMBIM1, LBX2, CPA2, C1QL2, CENPQ, SNRPF, MEST, ZNF641, SCNN1D, SCHIP1, S100A1, FTL, SLC27A6, KNTC1, L3MBTL1, CXCL8, IGFL2, ZNF69, SCRT2, MGAT1, TRIM42, PAK5,
PDCL3, EPHA5, SETD2, FIS1, ZFP91-CNTF, CHMP7, MFGE8, SNAP23, DUSP1, POLR1C, ROM1, FRRS1L, ZAP70, ZNF16, SLC35A5, IFT140, HNRNPUL2, STOX1, QRSL1, NEIL1, ZSCAN1, SUFU, PEBP4, GADD45B, TRAPPC2B,
KLF16, EPO, TMEM171, GRIA2, ZBTB44, KIAA1191, C19orf33, GAS2L3, PPP2R5B, ASB13, DNMT1, PDCD10, POLR3H, RPS6KA3, MRE11, JARID2, PRICKLE3, SHANK2, UBE2E3, HEATR4, HBQ1, SPSB3, ASCL4, TCERG1, ZC2HC1B,
TMPO, ZNF573, TTC6, SYT8, ANXA8, MMUT, LHFPL2, ABR, GAD1, S100A6, PNMA8A, AGL, FBXL8, YWHAG, CD163, PLK1, DDX41, SIK3, DAZAP1, TMC5, SYCN, MTOR, HADHB, KBTBD8, HOOK2,
SNRPC, RSF1, PDIA5, NANOS3, BMP4, C1QTNF8, SNAPC3, CIAO2B, HIF1AN, C1orf21, PRR7, HOGA1, ZNF507, CARF, CGAS, TMEM14A, CLASRP, COQ2, RTEL1, XPR1, MICAL2, SETD1A, STK40, CKS1B, KLHDC8B,
TIMP2, DTD2, XPO7, IL10RB, IRF2BPL, ZNF230, MAGI3, SLC22A16, ZNF605, IRX5, PSMA7, EBP, ARL6IP4, CCDC50, RTP3, DYNLT5, SUPT7L, SLC4A8, SLC24A4, TENT4B, FOXC1, NCOA5, ACYP1, RASL11A, ZNF367,
SOD1, ELK1, PAEP, GBE1, SLC7A1, CFAP298-TCP10L, API5, GDAP1, POPDC1, DHX35, GLIS2, FAM185A, CNDP2, OXA1L, ZNF304, C5orf52, CRLS1, ATG2B, ZBTB4, B4GALNT4, GPR153, SCD, ZHX1-C8orf76, CSH2, RIOK2,
SACK1C, NUP62, BCL2L14, BCS1L, PMM2, RPS4Y1, SFRP4, MRPL38, FXYD1, SLC45A4, MYL5, PHIP, IP6K2, MAFK, PRDM9, ZNF283, ENKD1, PDHA1, ATP4A, GCC2, ZNF879, NFATC3, HTR3B, DQX1, IGSF23,
GPSM3, MUC5AC, ATAD3A, NRBF2, TMEM80, SPRYD3, ZNF174, AGPAT5, SLC22A9, DYNLL1, PDXDC1, MRPS34, CCDC61, STOML1, PLA2G4A, ATP5MF-PTCD1, ANO3, PRSS23, SOX9, SLC2A13, TSN, CPOX, ORC3, CCNC, RNF130,
PVALB, REG1A, DISC1, CD22, PCMT1, SNRNP40, ISCA1, DSE, ARL6, TERF1, RAB5A, KCNMB4, BPHL, FAHD1, NIPSNAP3A, IFT43, PRKD2, NECTIN4, NID2, ARPC5L, CLVS1, ARHGEF1, PHB1, MBD1, RBM5,
ALPK1, BRCA2, SMPD1, LRRC58, MPP1, TRIOBP, FBH1, TGFBR3, NMNAT1, SORCS3, TNFRSF10C, DIXDC1, STX3, SET, TRMT6, ZNF285, NAA11, MACIR, KLF15, WASHC3, EPS8, HOXA13, ZMAT3, KCNB2, TTBK1,
SLC43A2, HDAC4, LYZL4, LRP4, SRSF12, C1R, FBLN5, RNF216, SHC1, GUSB, YIPF1, PROZ, EPHB4, UBE2Q1, ELOVL1, RPH3A, SLC23A3, ACAD10, KTN1, SEPTIN4, APTX, GFM2, DBP, TSR3, ZFP36,
EFHB, KLK10, LAMA3, DIDO1, TRAPPC8, EPB42, ELOB, COPS5, SSTR4, F13B, LSS, CMPK2, ABHD14A-ACY1, KDF1, ZC2HC1C, UNC5B, ZC3H3, DNAJC6, ERMAP, PGM3, NEDD8, FOXRED2, C5, RFX3, P3H2,
LAYN, SRSF5, FGF1, CYP2B6, MCMBP, LRPPRC, TMBIM4, TSC22D2, MAPRE2, MAPK15, OGFOD3, CCNO, MRPS6, BEST1, ZNF84, VAMP7, TRAF7, LCE2D, TPGS1, POLR2K, DENND1A, SPIN1, PRLR, NBPF1, LRRCC1,
TNFRSF14, BIK, BAP18, LAGE3, TMEM150B, SYNE2, RAET1E, TESK2, MRPS18A, DTX3L, SH3BP1, YES1, HAUS4, ANAPC1, UGT2B4, TSPAN3, NHS, JPT2, FAM111A, SIRT4, REL, POLR3E, CYP8B1, OVGP1, C8orf58,
CITED2, ZNF441, KLHL1, ETV5, RASSF8, EEF1AKMT3, APOM, SCN3A, CNTN2, MMP9, LHX5, OARD1, DCD, TECR, TGFBRAP1, RMP64, COL21A1, ZNF432, TINAG, PHTF2, HECW2, SPECC1, CCDC88A, VAMP3, PGAP2,
PRR3, TOE1, TPCN2, AXIN1, VIRMA, ZNF43, NOS3, DECR1, QPRT, DNAI3, NUDT3, ZNF468, UFC1, GLIPR1L2, FGB, H4C1, STPG3, MIGA1, INHBA, POLR2I, CLEC17A, KCNK1, USP53, SURF4, BZW2,
SLC17A8, ACVR1, ILRUN, NRXN3, FKSG59, PPARD, SETD9, SMIM13, AURKAIP1, ZNF823, CEP63, GLG1, YOD1, DNAL1, KSR2, C4orf46, LGR5, ABHD2, PRPF8, MAPDA, IQSEC2, C12orf43, PHC2, NIPAL1, MRPL10,
WAS, XRCC1, HOXC12, PTF1A, IL20, FGD2, PMS1, FAM149A, MYO1E, BICD2, CISD2, RAB31, PDLIM5, LIX1, TIGD5, CEP152, ELMO1, TYW1, SSBP3, ELF2, ATAT1, ADTRP, PRR15, FBXO9, UQCC5,
SEH1L, NMUR1, RICTOR, FBXW7, SMIM12, TBC1D22B, TM4SF4, H2BC21, E2F7, FOXN4, ABCD4, SMG6, KCNQ4, ESYT2, DDX49, ADA, ZNF491, EFR3B, LAPTM4B, FBXW8, GRIK2, DAAM1, CPT1C, STBD1, IGLV1-44,
ECHDC3, HNRNPA1, TLE6, VCF2, SYVN1, FAM219A, POU6F1, ODAD3, PMP22, CEP55, HASPIN, CYP3A4, UROD, LNX1, RPIA, CHMP6, LRRC24, SF3A3, RAD9A, SLC39A9, SCRN3, AKR1E2, ALX3, ARL4D, CELA3B,
LPXN, RCHY1, DUSP12, MIXL1, CHURC1-FNTB, PREPL, ILF2, COL11A2, GOSR2, BMP8A, ENTPD2, STN1, RPS10, TRMT10A, PRMT2, ADPRH, KLHL38, ZNF699, G6PC3, GAS6, RNF4, ATM, ATP1A2, NPNT, ELAC2,
HYCC2, NKRF, HDGFL1, SP140, CSKMT, FOXO1, JTB, PVALEF, USP47, UBAC1, IKBKG, SLCO3A1, ATXN2L, MOGS, ESX1, DKK2, GARRE1, CDH19, ATP2A2, ABCC11, OR5I1, HIKESHI, VSNL1, CYP2D6, MORN5,
MYO3B, SH3GLB2, TRPT1, THAP12, TGM3, TP53I13, LHFPL1, SYNJ2, SIX3, IDI1, ARL10, B3GALNT1, KLK1, CLIP2, VPS37C, CIT, NME6, ZNF585B, RALB, SH3BP5L, FAM9B, PSAPL1, POU4F1, PPP1R1B, ASXL3,
ZFYVE16, DDOST, HHATL, FZD8, RAVER1, PROSER2, MEX3D, CDC42EP3, OLFM1, FRMPD2, UBE2R2, ARMC1, GTSF1L, HS3ST2, ZNF101, CCDC163, PDIA4, SLC7A5, ZBED6, PDK1, ADAMTS15, TMEM158, OCM, TMPRSS13, POLDIP3,
DNAJC30, IQCC, PGPEP1, CACNG7, SUCNR1, SGCA, ST13, HNRNPU, GFRA3, ENOPH1, ANKRD33B, PLS3, SNAPC1, SLC67A1-AS, ZNF286B, SRSF10, USP21, ZNF264, AP5M1, GUCY2D, CCDC32, TMEM219, RAB29, SMARCD1, AZIN1,
AHI1, LMF2, RXRB, RPL36A-HNRNPH2, CAV1, C1orf53, CYP4A11, GID4, ZKSCAN2, LONRF2, NBN, ALDH2, GSN, MTG1, ATOSA, TMEM183A, NUDT15, CFAP418, GALNS, HSPA6, TTLL7, CATSPER1, RNF213, SLC12A3, NOP58,
COMMD4, KCMF1, MORC1, MYO15B, COL7A1, ABCA2, KIAA2013, TBC1D8B, SPA17, TMEM107, IGFBP2, CEP192, SF3B2, CHMP2A, RUNX1T1, TMEM144, LRRC8B, ZBTB2, CHL1, CYFIP1, ARPC4, EPS15L1, ERC1, RPL35A, FPGS,
SNAPC2, C9, C15orf40, MBD5, LYSET, H6PD, STON2, C2CD4D, RIN3, CCT8, MAGEH1, NDUFA11, SEC24D, PALM2AKAP2, FNBP4, PKIG, GOT1L1, TERF2IP, IKZF5, THUMPD2, CDKN2AIP, ZNF587, MT-ND4, DRG2, PTPN7

Transcription factor: HNF4A (hepatocyte nuclear factor 4 alpha)
